Gene list: unconventional myosin complex
Species: Homo sapiens
Database: Harmonizome dataset GO Cellular Component Annotations 2015
Description: A portmanteau term for myosins other than myosin II. (Gene Ontology, GO_0016461)
Link: http://amigo.geneontology.org/amigo/term/GO:0016461
Set type: cellular component

Genes (8):
- MYO7A (myosin VIIA)
- MYO9A (myosin IXA)
- MYL6B (myosin light chain 6B)
- MYO1F (myosin IF)
- MYO18B (myosin XVIIIB)
- MYL6 (myosin light chain 6)
- MYO1C (myosin IC)
- MYO6 (myosin VI)
